# negative regulation of translation

Organism: Sus scrofa
Source: Gene Ontology annotations
Aspect: biological process
Evidence codes: IBA biological aspect of ancestor; IEA electronic annotation; ISS sequence or structural similarity

Any process that stops, prevents, or reduces the frequency, rate or extent of the chemical reactions and pathways resulting in the formation of proteins by the translation of mRNA or circRNA.

Genes annotated directly (3):
- QKI (QKI, KH domain containing RNA binding): involved in, IEA; ISS
- RPL13A (ribosomal protein L13a): involved in, IBA; IEA; ISS
- WT1 (WT1 transcription factor): involved in, ISS

Genes annotated directly: involved in, IEA (34):
PURA NCL IGF2BP2 SERBP1 HELZ CNOT1 TRIM71 SAMD4A IGF2BP1 ILF3 EIF4A3 DAPK1 TIA1 FMR1 ZFP36L1 ENC1 GZMB CPEB3 CPEB1 DAPK3 FXR1 RNF139 DDX3X CAPRIN1 BTG2
EPRS1 PCIF1 IREB2 TYMS CALR GAPDH SAMD4B PUS7 IFRD2

Genes annotated directly: involved in, IBA (10):
SPG11, PAIP2, RIDA, MRPL13, NANOS3, A0A8W4FB12, EIF2AK3, CNOT10, I3L8K3, PAIP2B

Genes annotated directly: involved in, IBA; IEA (5):
EIF4ENIF1, NANOS1, NANOS2, ZAR1, ZAR1L

Further genes annotated to more specific terms (28):
- TNRC6A (trinucleotide repeat containing adaptor 6A)
- PARP16 (poly(ADP-ribose) polymerase family member 16)
- HHEX (hematopoietically expressed homeobox)
- EIF4EBP1 (eukaryotic translation initiation factor 4E binding protein 1)
- DNAJC3 (DnaJ heat shock protein family (Hsp40) member C3)
- EIF4G1 (eukaryotic translation initiation factor 4 gamma 1)
- RACK1 (receptor for activated C kinase 1)
- WTIP (WT1 interacting protein)
- EIF2AK4 (eukaryotic translation initiation factor 2 alpha kinase 4)
- UNK (unk zinc finger)
- ALKBH3 (alkB homolog 3, alpha-ketoglutarate dependent dioxygenase)
- CPEB4 (cytoplasmic polyadenylation element binding protein 4)
- ANG (angiogenin)
- GIGYF2 (GRB10 interacting GYF protein 2)
- CPEB2 (cytoplasmic polyadenylation element binding protein 2)
- AGO2 (argonaute RISC catalytic component 2)
- DAPL1 (death associated protein like 1)
- EIF2S1 (eukaryotic translation initiation factor 2 subunit alpha)
- SHFL (shiftless antiviral inhibitor of ribosomal frameshifting)
- GIGYF1 (GRB10 interacting GYF protein 1)
- EIF4EBP2 (eukaryotic translation initiation factor 4E binding protein 2)
- SRP9 (signal recognition particle 9)
- LIMD1 (LIM domain containing 1)
- DAP (death associated protein)
- NMNAT2 (nicotinamide nucleotide adenylyltransferase 2)
- EIF4EBP3 (eukaryotic translation initiation factor 4E binding protein 3)
- MALSU1 (mitochondrial assembly of ribosomal large subunit 1)
- SESN2 (sestrin 2)

Identifier: GO:0017148
Synonyms: down regulation of protein biosynthetic process; down-regulation of protein biosynthetic process; downregulation of protein biosynthetic process; negative regulation of protein anabolism; negative regulation of protein biosynthesis; negative regulation of protein biosynthetic process
Parent terms: is a regulation of translation; is a negative regulation of gene expression; is a negative regulation of protein metabolic process
Regulates: negatively regulates translation
Child terms with annotated genes: negative regulation of translation in response to stress (3); miRNA-mediated gene silencing by inhibition of translation (6); negative regulation of translational elongation (3); negative regulation of translational initiation (12); negative regulation of mitochondrial translation (1); negative regulation of cytoplasmic translation (10)
